phosphatidylinositol dephosphorylation
Homo sapiens, Harmonizome dataset GO Biological Process Annotations

The process of removing one or more phosphate groups from a phosphatidylinositol. (Gene Ontology, GO_0046856)

Link: http://amigo.geneontology.org/amigo/term/GO:0046856
Set type: biological process
Association: gene-biological process associations from curated gene annotations
Measurement: association by literature curation

Genes (17):
INPP5A, INPP5B, INPP5D, INPP5E, INPP5J, INPP5K, INPPL1, MTM1, MTMR1, MTMR2, MTMR3, MTMR7, OCRL, PTEN, SACM1L, SYNJ1, SYNJ2
